Organism: Homo sapiens
Source: miEAA, GO Annotations indirect mature

microRNAs (94):
hsa-miR-1-3p hsa-miR-1208 hsa-miR-1231 hsa-miR-1252-5p hsa-miR-1288-5p hsa-miR-142-5p hsa-miR-186-5p hsa-miR-1911-3p hsa-miR-192-5p hsa-miR-196a-5p hsa-miR-1972 hsa-miR-203a-3p hsa-miR-2053 hsa-miR-211-3p hsa-miR-215-5p hsa-miR-221-3p hsa-miR-2392 hsa-miR-24-3p hsa-miR-29b-3p hsa-miR-302a-3p hsa-miR-302b-3p hsa-miR-302c-3p hsa-miR-302d-3p hsa-miR-302e hsa-miR-3133
hsa-miR-3134 hsa-miR-3165 hsa-miR-3180-5p hsa-miR-335-5p hsa-miR-340-5p hsa-miR-372-3p hsa-miR-373-3p hsa-miR-4284 hsa-miR-4311 hsa-miR-4317 hsa-miR-4466 hsa-miR-4651 hsa-miR-4667-5p hsa-miR-4690-5p hsa-miR-4700-5p hsa-miR-4764-5p hsa-miR-4767 hsa-miR-4786-5p hsa-miR-4793-3p hsa-miR-4794 hsa-miR-508-3p hsa-miR-510-3p hsa-miR-5100 hsa-miR-513b-3p hsa-miR-519a-3p
hsa-miR-519b-3p hsa-miR-519c-3p hsa-miR-520a-3p hsa-miR-520a-5p hsa-miR-520b-3p hsa-miR-520c-3p hsa-miR-520d-3p hsa-miR-520e-3p hsa-miR-525-5p hsa-miR-541-3p hsa-miR-5590-3p hsa-miR-5693 hsa-miR-5701 hsa-miR-608 hsa-miR-6089 hsa-miR-616-3p hsa-miR-6165 hsa-miR-637 hsa-miR-6499-5p hsa-miR-6510-5p hsa-miR-654-3p hsa-miR-654-5p hsa-miR-664a-5p hsa-miR-6721-5p hsa-miR-675-5p
hsa-miR-6753-5p hsa-miR-6756-5p hsa-miR-6760-3p hsa-miR-6766-5p hsa-miR-6782-5p hsa-miR-6788-3p hsa-miR-6804-5p hsa-miR-6807-5p hsa-miR-6816-3p hsa-miR-6825-5p hsa-miR-6849-3p hsa-miR-6869-5p hsa-miR-7112-3p hsa-miR-7112-5p hsa-miR-7113-5p hsa-miR-7155-5p hsa-miR-8087 hsa-miR-8089 hsa-miR-92a-3p

microRNA set: mitotic spindle astral microtubule (GO:0061673)
